Organism: Candida dubliniensis CD36
Source: Gene Ontology annotations
Aspect: biological process
Evidence codes: IEA electronic annotation

Genes annotated directly (1):
- SCO1 (Cu-binding protein): acts upstream of or within, IEA

Further genes annotated to more specific terms (2):
- CD36_54240 (membrane insertase)
- CD36_62690 (uncharacterized protein)

GO term: respiratory chain complex IV assembly
The aggregation, arrangement and bonding together of a set of components to form respiratory chain complex IV (also known as cytochrome c oxidase), the terminal member of the respiratory chain of the mitochondrion and some aerobic bacteria. Cytochrome c oxidases are multi-subunit enzymes containing from 13 subunits in the mammalian mitochondrial form to 3-4 subunits in the bacterial forms.
Identifier: GO:0008535
Synonyms: cytochrome c oxidase complex assembly
Parent terms: is a cytochrome complex assembly
Child terms with annotated genes: mitochondrial respiratory chain complex IV assembly (2)
